Disease: immunodeficiency 34
Species: Danio rerio
Database: Alliance of Genome Resources disease annotations
Description: A phagocyte bactericidal dysfunction characterized by impaired respiratory burst in all types of phagocytes and increased susceptibility to infection by poorly virulent mycobacteria that has material basis in hemizygous mutation in the CYBB gene on chromosome Xp21.1-p11.4.
Identifier: DOID:0112000
Synonyms: AMCBX2; Atypical Mycobacterial Infection, Disseminated, X-Linked 2; Atypical Mycobacterial Infection, Familial Disseminated, X-Linked 2; IMD34; X-linked familial atypical mycobacteriosis 2; X-linked immunodeficiency 34, mycobacteriosis
Parent terms: is a X-linked recessive disease; is a phagocyte bactericidal dysfunction; is a Nontuberculous Mycobacterium Infections
Evidence codes: IEA electronic annotation

Associated genes (1):
- cybb (cytochrome b-245 beta chain): implicated via orthology, IEA based on CYBB (Hsa)
